Gene set: Medullary Thymic Epithelial Cell (id:404)
Species: Homo sapiens
Database: Enrichr library HuBMAP ASCT plus B augmented w RNAseq Coexpression
Set type: marker genes of a cell type
Resource: https://hubmapconsortium.github.io/ccf-asct-reporter/

Genes (163):
ACTA1, ALDH3A1, ANKRD65, ANO1, ANXA1, ANXA4, AQP5, ARHGEF16, ASCL3, ASS1, ATOH1, BCAM, BDKRB2, BEX1, BMX, BTC, C11orf52, C1orf116, CALML3, CALML5, CAMK2B, CBLC, CCL19, CCL2, CCL25,
CDC42EP5, CFTR, CH25H, CIB2, CLCA2, CLCA4, CLCNKB, CLDN1, CLDN3, CLDN4, CLU, CRIPTO, CSTA, CTSV, CYP4X1, DAB2IP, DDR1, DEFB1, DSP, DUOXA1, EFNA1, EGFR, EPCAM, EPHA2, EPN3,
ERBB2, ESRP1, F3, FGF17, FGFBP1, FN1, FOXI1, FOXJ1, FXYD3, GFI1, GJB3, GJB4, GJB5, GPRC5C, GRB7, HCFC1R1, HEPACAM2, HES6, HLA-DQA1, IL20RA, IL22RA1, IRF6, ITGB4, ITGB6, JUP,
KIAA1217, KIF19, KLHL41, KLK13, KRT14, KRT15, KRT16, KRT17, KRT18, KRT19, KRT5, KRT6A, KRT6B, KRT8, LAD1, LAMA3, LAMB3, LAMC2, LGALS7, LGALS7B, LHX3, LY6D, MAL2, MAP1B, MBP,
MPZ, MXRA5, MYH14, MYL11, MYOG, NEB, NHSL3, NNAT, NTHL1, OVOL1, P3H2, PCDH1, PERP, PKP1, PKP3, PLTP, PLXNB1, PPL, PRSS22, PRSS8, PTGDS, RAB25, RASSF10, RASSF6, RHOD,
S100A1, S100A14, S100A16, S100A9, SAA1, SACK1B, SCEL, SCNN1A, SCNN1B, SDC4, SDR16C5, SEMA3F, SERPINB3, SERPINB5, SFN, SH3RF2, SLC44A3, SLCO2A1, SNCG, SOX10, SOX2, SPINK5, SPRR1B, TACSTD2, TFPI2,
TMEM125, TMEM54, TMEM61, TNNI2, TNNT3, TPM2, TRIM29, TSPAN1, TTN, TYW3, VIM, VWA1, WFDC2
